Organism: Caenorhabditis elegans
Source: Alliance of Genome Resources disease annotations
Evidence codes: IEA electronic annotation

Associated genes (1):
- eif-2Bdelta (Translation initiation factor eIF2B subunit delta): implicated via orthology, IEA based on EIF2B4 (Hsa)

Disease: leukoencephalopathy with vanishing white matter 4
A leukoencephalopathy with vanishing white matter that has material basis in compound heterozygous mutation in the EIF2B4 gene on chromosome 2p23.
Identifier: DOID:0070371
Synonyms: EIF2B4-RELATED CONDITION; leukoencephalopathy with vanishing white matter 4, with or without ovarian failure; VWM4
Parent terms: is a leukoencephalopathy with vanishing white matter
